Gene set: PLXND1 human tf ARCHS4 coexpression
Species: Homo sapiens
Database: Enrichr library ARCHS4 TFs Coexp
Set type: genes whose expression correlates most with the named gene across public RNA-seq samples
Resource: http://amp.pharm.mssm.edu/archs4

Genes (299):
ABCC1, ABCD1, ABL1, AC255361.1, ACP2, ACP5, ACTN1, ACVRL1, ADAM15, ADCY4, ADGRA2, AFAP1L1, AKT1, ANAPC2, ANKRD52, AP1B1, APH1A, APLN, APLP2, ARAP1, ARFGAP1, ARHGAP31, ARHGDIA, ARHGEF11, ARHGEF17,
ARHGEF2, ATXN7L3, BCAR1, BCL6B, BLTP2, BMP1, C1QA, C1QC, C3AR1, CAPG, CAPNS1, CAVIN1, CD14, CD163, CD276, CD4, CD68, CD81, CD93, CDC42BPB, CDH5, CEBPB, CENPB, CHST11, CIC,
CLCN7, CLDN5, CLEC14A, CLEC5A, CLPTM1, CMKLR1, CNOT12, COL18A1, COL4A1, COL4A2, CORO1B, CREG1, CRTAP, CSF1R, CTDSP1, CTSB, CTSD, CTSL, CTSZ, CYBB, CYFIP1, DLL4, DNASE1L1, DNM2, DOCK6,
DPP7, ECE1, EGFL7, EHBP1L1, EHD2, EHD4, EMILIN2, EML3, EPAS1, EPHB4, ERF, ESM1, FAM20C, FAM43A, FCGRT, FHOD1, FLII, FLNA, FLT4, FOSL2, FPR3, FURIN, GAA, GAK, GANAB,
GASK1B, GNA12, GNAI2, GNB2, GNS, GPX1, GRAMD4, GRINA, GRN, HDAC7, HEXB, HSPA12B, HSPG2, HTRA3, HYAL2, IFI30, IGFBP4, INF2, INPPL1, INTS1, ISY1-RAB43, ITGA5, ITGB5, JCAD, KDR,
KIAA0930, LACC1, LAMA4, LAMB1, LAMB2, LAMC1, LAMP1, LASP1, LHFPL2, LILRB4, LMF2, LRP1, LRP10, LRRC32, LTBP2, LZTS2, MAFB, MAFK, MAN2B1, MAN2B2, MAP3K11, MAP3K6, MAP7D1, MAPKAPK2, MCAM,
MED15, METRNL, MGAT1, MGAT4B, MGLL, MINK1, MMP14, MMP9, MMRN2, MOGS, MRC2, MSN, MXD4, MYH9, MYO1C, MYO9B, NACC1, NAGLU, NCKAP5L, NCOR2, NDST1, NECTIN2, NIBAN2, NID1, NOTCH1,
NPL, NRP2, NRROS, NUCB1, OGFR, OLFML2B, OS9, P4HB, PCDH12, PCNX3, PDGFB, PDGFRB, PEAR1, PECAM1, PFKL, PGAP6, PI4K2A, PIEZO1, PIP5K1C, PKN1, PLBD2, PLD3, PLEKHM2, PLEKHO2, PLOD1,
PLXNB2, PNPLA2, PNPLA6, PPARD, PPM1F, PPP1R12C, PPP1R18, PPP1R9B, PPP6R1, PSAP, PTPN23, PTPRB, PXDC1, PXDN, RAB35, RAB5C, RAB7B, RAPGEF1, RASIP1, RIPOR1, RNH1, ROBO4, RP11-958N24.1, RPS6KA2, RRAS,
RRBP1, SBNO2, SCAF1, SDF4, SELENON, SEMA6B, SEPTIN9, SERPINH1, SH2B3, SH3PXD2B, SH3TC1, SIGLEC1, SIRPA, SKI, SLAMF8, SLC15A3, SLC16A3, SLC38A10, SLC39A13, SLC43A2, SLC49A3, SLC4A2, SLCO2B1, SNX8, SORBS3,
SOX18, SPHK1, SRC, STAB1, SUPT6H, SZRD1, TAOK2, TBC1D2B, TBC1D9B, TCIRG1, TFE3, TGFB1, TGFBR2, TGOLN2, THBD, TIE1, TIMP2, TLN1, TMEM127, TMEM184B, TMEM259, TNFRSF1A, TNRC18, TNS1, TNS2,
TNS3, TOM1, TPCN1, TPP1, TRAF7, TREM2, TRIM8, TRPM2, TSPAN4, TTYH3, TYROBP, UBTD1, UPF1, USF2, VAC14, VASH1, VSIG4, VWF, WDR1, WDR81, ZC3H7B, ZDHHC8, ZNF710, ZYX
